Organism: Mus musculus
Source: Enrichr library miRTarBase 2017
Set type: experimentally supported targets of a microRNA
Resource: http://mirtarbase.mbc.nctu.edu.tw/

Genes (108):
Abcc9, Acmsd, Alkbh1, Aplnr, Asb7, Atosb, B3gnt2, Bltp3b, Brat1, C16ORF91, Camk1d, Casp8, Ccdc127, Ccl28, Ccpg1, Cd28, Cdh12, Ceacam20, Clec2d, Cnih3, Cox15, Cpne3, Cpne9, Cyria, D630045J12Rik,
Ddx6, Dnm3, Egfl6, Eif2s1, Ell2, Eno2, Etv3, Fblim1, Fbrs, Gabpb1, Gabrb2, Gatc, Gcnt4, Gfod1, Gnaq, Gnb4, Gpatch11, Has2, Hecw1, Htr1f, Htr3b, Iglon5, Il18r1, Il21, Kcnip3,
Lcorl, Lin7a, Lrrc40, Lrrn4cl, Mfap3l, Mllt3, Mylk4, Nbeal1, Ncam1, Neu1, Nfe2l1, Nrxn1, Nwd1, Nxpe3, Pakap, Pcdh17, Prr11, Pstpip2, Ptprk, Rab3c, Rab9b, Rfx3, Rgs8, Rorb, Rpusd2,
Sema6a, Septin3, Sike1, Six4, Ski, Slamf1, Slc12a2, Slc15a5, Slc1a2, Slc22a8, Slc24a2, Slc5a8, Slc6a6, Snap25, St18, Tbc1d24, Tmco1, Tmem26, Tnfsf15, Tsc22d3, Txlnb, Ubn2, Ubxn2b, Unc5d, Vdr,
Vps33b, Vps37a, Xiap, Xrcc3, Zbtb39, Zc3h12a, Zeb2, Zfp92

Set: mmu-miR-297b-5p
